# Rhizomelic chondrodysplasia punctata type 5

Organism: Homo sapiens
Source: Orphanet rare diseases and associated genes

Associated genes (1):
- PEX5 (peroxisomal biogenesis factor 5): disease-causing germline mutation(s) (loss of function), PMID:26220973

Identifier: ORPHA:468717
Parent terms: is a Rhizomelic chondrodysplasia punctata
